Organism: Dictyostelium discoideum
Source: Gene Ontology annotations
Aspect: molecular function
Evidence codes: IDA direct assay; IGI genetic interaction; ISS sequence or structural similarity; TAS traceable author statement

Genes annotated directly (8):
- carA-2: enables, IDA PMID:9578623; IGI with carC PMID:9578623
- crlA: enables, ISS PMID:14732403
- carB: enables, TAS PMID:15473840
- carC: enables, IDA PMID:9578623; IGI with UniProtKB:P13773 PMID:9578623
- carA-1: enables, IDA PMID:9578623; IGI with carC PMID:9578623
- crlC: enables, ISS PMID:14732403
- carD: enables, TAS PMID:15473840; ISS PMID:7958880
- crlB: enables, ISS PMID:14732403

GO term: cAMP receptor activity
Combining with cAMP (cyclic AMP, adenosine 3',5'-cyclophosphate) and transmitting the signal from one side of the membrane to the other to initiate a change in cell activity.
Identifier: GO:0001646
Synonyms: 3',5' cAMP receptor activity; 3',5'-cAMP receptor activity; adenosine 3',5'-cyclophosphate receptor activity; cyclic AMP receptor activity
Parent terms: is a G protein-coupled purinergic nucleotide receptor activity
